Organism: Homo sapiens
Source: Harmonizome dataset TISSUES Text-mining Tissue Protein Expression Evidence Scores
Set type: tissue
Association: protein-tissue associations from automated text-mining of biomedical literature
Measurement: association by text-mining

Genes (419):
PROM1, CD34, KDR, CXCL12, HBA1, HBA2, NOS3, VEGFA, CDH5, VWF, MCAM, AKT1, CD4, FN1, EPC2, CRP, PIGA, CSF2, FLT1, MAEA, CXCR4, CD19, TNF, ANXA5, CD33,
IL3, CD55, MMP9, IL6, NCAM1, IL2, CD59, ANGPT1, C8B, FGF2, SELE, ICAM1, FTSJ3, GLB1, CSF3, IL1B, ITGAM, THPO, JAK2, SLC35A4, ANGPT2, VCAM1, MED30, THY1, IFNA1,
SOD2, CD5, KITLG, CCR4, MED11, CXCL8, FLT3, CASP3, PGF, HIF1A, BCR, APOE, CD38, FUT4, ID1, HMOX1, TSPO, SPTA1, EPOR, TIGD3, CCL2, CD46, MX1, TP53, IL10,
DPP4, SELPLG, COX7B, THBD, SNRPN, CD44, DECR1, ALB, IGF1, TNFSF15, SIRT1, MED9, BAX, STIM1, ABCB1, HLA-C, ACE, MCEMP1, ZNF592, TMEM69, COMTD1, FGF1, PHKA2, CD7, TGFB1,
F3, ORMDL2, CR1, ECHDC3, MMP2, INS, GP1BA, ACKR3, CXCR2, CD68, THBS1, AR, TYW2, PPARG, MED14, ILK, VPS50, MIR221, A4GNT, IL2RA, ITGB3, TIMP1, SRY, CCR5, NOTCH1,
LTF, IL1A, VEGFC, EPO, PLAT, CD40LG, HLA-A, SH2B3, ORMDL1, LY6E, ITGAL, NUDT11, B3GAT1, SELP, PDE5A, CCL3, ANG, TPSB2, CD79A, EPHB4, MPO, KIAA0319L, F8, MED19, ALPL,
CXCL10, ITGA2B, IL26, ABL1, GCH1, HCCS, NAAA, IFI44L, TREML4, CHI3L1, TERT, ZNF32, ITGA4, CD22, ALPG, BMP2, ALPP, IL4, ZFP90, OAS2, SELL, TLR4, CSF1R, TK1, TIE1,
CCR2, PIK3R2, APOA1, CHL1, CAT, ADM, IL10RB, TLR2, CYGB, CDKN2A, HEY1, TNFRSF1B, TBX1, ABCC5, CAP2, CD80, MEAF6, CCND1, DNTT, ORAI1, MLF2, BCL2A1, TRPC1, MNT, CD40,
NES, UBXN1, GPX1, ACP3, IFNB1, EFNB2, NANOG, OAS1, BGLAP, IFI27, PCDH1, MED27, PNPLA4, ABCC3, ETV2, IL10RA, ZXDA, GNG11, CAV1, MTARC1, FOXP3, SERPINE1, PSMA7, GABRG3, STAT3,
AKT1S1, VASP, NUDT5, OIP5, BRPF1, TFRC, PDGFB, PRSS22, EIF4EBP3, PF4, SEBOX, SOX2, CCL8, WIZ, ESAM, HMGA2, ENAM, GATA4, OGG1, IL1RN, MED13L, TAGLN, GP9, CD83, HPS1,
MTOR, ISG15, LPA, SELENBP1, AGTR1, AGER, PRF1, EPSTI1, SRC, PTGS2, DHFR, MEST, F2R, UTS2R, KLF4, PGK1, GABRB3, RAC3, UBE2Q2, PIGF, RAC1, TNFRSF25, SAA1, COL18A1, ADA,
XPC, SH2B2, CD244, MIR363, CXCL9, IL7R, LTB4R, IL18, RAPGEF3, FICD, NOX4, OAS3, CD69, CALCA, PCNA, MIRLET7A3, PCGF2, NPM1, MGARP, HAMP, MIR223, MIR222, GYPA, LYVE1, MIR181C,
HRAS, WAS, JAG1, CLEC11A, SHH, HMBOX1, MGMT, PHKB, MEFV, TMSB4X, RER1, SECTM1, FTL, CDK8, FXN, TLR7, SMPD1, CXCL16, PVR, EPX, FJX1, MIR27B, IPO8, RB1, LYZ,
BDNF, EGFL7, PDPN, CYP4Z1, TNFRSF1A, PDGFC, GNAS, CXCL1, CAP1, CD163, PRNP, CCN1, RPS6KB2, XRCC1, GBP1, CLDN5, TAL1, FOXO1, ITGAD, FASLG, RUNX1T1, CCL7, OLR1, PXK, NGFR,
MED15, LPAL2, PHKG2, CXCR1, MPL, MSRB1, B2M, TUFM, TNFSF10, ING5, KPNB1, FTH1, ESR1, NAMPT, DDAH2, HTR1E, NFKB1, MED4, CCL13, RUNX3, GJA1, RAC2, SGMS2, NUP42, G6PD,
SIRPA, CXCR3, GNAO1, CD177, MIF, IFI6, CYP4A11, GCHFR, CDKN2B, PLG, CNN2, PRDX2, NR3C2, WNT11, PTGIR, GPD1L, PTGIS, BMPR2, MED23, MED13, SPP1, KLK1, KNG1, CLEC5A, KLKB1,
VEGFB, MON2, PPP2R3A, HOXA9, MIR31, KAT6A, MIR148B, MIR21, POU1F1, ENG, PRDX3, HTR2B, DICER1, BRD1, DLL4, FOXJ2, ORAI2, GSK3B, APLN

Set: peripheral blood cell
Peripheral blood cells are the cellular components of blood, consisting of red blood cells, white blood cells, and platelets, which are found within the circulating pool of blood and not sequestered within the lymphatic system, spleen, liver, or bone marrow. (BRENDA Tissue and Enzyme Source Ontology, BTO_0003494)
